PMC3004523__F2
Homo sapiens, Harmonizome dataset PFOCR Pathway Figure Associations 2023

Hypothetical roles for LAB-dependent positive signaling (Pathway Figure Optical Character Recognition, )

Study: PMC3004523
Link: https://pfocr.wikipathways.org/figures/PMC3004523__F2.html
Set type: pathway

Genes (7):
LYN GRB2 FYN KIT GAB2 SYK IL3
